microRNA set: regulation of microtubule-based process
Species: Homo sapiens
Database: miEAA, miRPathDB GO Biological process mature

microRNAs (21):
hsa-miR-133b, hsa-miR-142-3p, hsa-miR-144-5p, hsa-miR-149-5p, hsa-miR-15a-5p, hsa-miR-16-5p, hsa-miR-182-5p, hsa-miR-192-5p, hsa-miR-193b-3p, hsa-miR-221-3p, hsa-miR-25-3p, hsa-miR-30a-3p, hsa-miR-30e-3p, hsa-miR-3162-3p, hsa-miR-409-5p, hsa-miR-519a-3p, hsa-miR-519b-3p, hsa-miR-519c-3p, hsa-miR-615-3p, hsa-miR-92a-3p, hsa-miR-99b-3p
